Organism: Homo sapiens
Source: Rat Genome Database disease ontology annotations
Evidence codes: IAGP association of genotype and phenotype; IEP expression pattern

Genes annotated directly (5):
- CCL2 (C-C motif chemokine ligand 2): IEP PMID:22287435
- CCL20 (C-C motif chemokine ligand 20): IEP PMID:22287435
- CCR2 (C-C motif chemokine receptor 2): IEP PMID:22287435
- CCR6 (C-C motif chemokine receptor 6): IEP PMID:22287435
- MBL2 (mannose binding lectin 2): treatment, IAGP PMID:24886325

Further genes annotated to more specific terms (128):
IL4R GLB1 CYP2C19 JAK3 IL23A CD86 VEGFA CXCR3 RELA TNR ELANE LCN2 IL6ST CDC45 CLEC1A HBB ZC3H12A SAMD9 TNF PTGDR2 PSTPIP2 ITIH4 PTCH1 PLAT ICAM1
CD1D TREM1 CD28 CHIA MAPK8 HLA-DQB1 PTX3 DENND1B MMP2 SFTPC CARD9 MPO CXCL8 TNFRSF1A RNU6ATAC IL37 S100B IGHE IL1RN IL32 CCR7 CSF2 COMT FGF2 LTF
TLR2 ZBTB46 IL15 C3 CRP ADA RIPK3 CEBPB CCR5 AGER NFKBIA CCL17 AZIN1 CYBB MBL1P CCL7 MLKL TLR1 EPHB2 KRT6A IFNG GC PDCD1 AIRE CD40
IL21R MUC1 TLR9 KCNQ3 LPIN2 C5 IL17RA IL1B HLA-B BTK IL17A GATA2 STAT3 CD209 TSLP NCR1 TERT ITGAM IL18 SFTPA1 IL2RG SFTPD TLR6 SFTPB CCL19
TRAF3IP2 ACYP2 CD274 HLA-DRB1 PDCD1LG2 IL17RC IDO1 IL1A IL33 CFTR CLEC7A MARCO IL13 TLR4 CRLF2 IL1R1 IL33R CHRM2 CCR1 MMP9 IL21 STAT1 IL17F MYNN NOS2
CFB CHIT1 DOCK8

Disease: fungal infectious disease
A disease by infectious agent that results in infection, has material basis in Fungi, which pass the resistance barriers of the human or animal body.
Identifier: DOID:1564
Synonyms: Fungal Disease; fungal diseases; Fungal Infection; fungal infections; Fungus Disease; Fungus Diseases
Parent terms: is a Bacterial Infections and Mycoses
Child terms with annotated genes: cutaneous mycosis (77); subcutaneous mycosis (5); systemic mycosis (108); infective endocarditis (1); osteomyelitis (19); cryptococcosis (14); Central Nervous System Fungal Infections (3); Fungal Eye Infections (6); Zygomycosis (1); Fungal Lung Diseases (62); Invasive Fungal Infections (40); Pneumocystis Infections (16)
